Organism: Homo sapiens
Source: Harmonizome dataset HMDB Metabolites of Enzymes
Set type: metabolite
Association: protein-metabolite associations by manual literature curation
Measurement: association by literature curation

Genes (34):
- APOA1 (apolipoprotein A1)
- APOA4 (apolipoprotein A4)
- APOA5 (apolipoprotein A5)
- APOB (apolipoprotein B)
- APOC3 (apolipoprotein C3)
- APOE (apolipoprotein E)
- CD36 (CD36 molecule (CD36 blood group))
- CEL (carboxyl ester lipase)
- CES1 (carboxylesterase 1)
- CETP (cholesteryl ester transfer protein)
- CPT1A (carnitine palmitoyltransferase 1A)
- CPT1B (carnitine palmitoyltransferase 1B)
- CPT2 (carnitine palmitoyltransferase 2)
- DGAT1 (diacylglycerol O-acyltransferase 1)
- DGAT2 (diacylglycerol O-acyltransferase 2)
- LIPA (lipase A, lysosomal acid type)
- LIPC (lipase C, hepatic type)
- LIPE (lipase E, hormone sensitive type)
- LIPF (lipase F, gastric type)
- LIPG (lipase G, endothelial type)
- LPL (lipoprotein lipase)
- MGLL (monoglyceride lipase)
- MOGAT1 (monoacylglycerol O-acyltransferase 1)
- MOGAT2 (monoacylglycerol O-acyltransferase 2)
- MOGAT3 (monoacylglycerol O-acyltransferase 3)
- MTTP (microsomal triglyceride transfer protein)
- P4HB (prolyl 4-hydroxylase subunit beta)
- PLB1 (phospholipase B1)
- PNLIP (pancreatic lipase)
- PNLIPRP1 (pancreatic lipase related protein 1)
- PNLIPRP2 (pancreatic lipase related protein 2 (gene/pseudogene))
- PNPLA3 (patatin like domain 3, 1-acylglycerol-3-phosphate O-acyltransferase)
- PNPLA4 (patatin like domain 4, phospholipase and triacylglycerol lipase)
- SLC27A1 (solute carrier family 27 member 1)

Gene list: TG(20:0/20:1(11Z)/20:3n6)
Link: http://www.hmdb.ca/metabolites/HMDB45777
